Transcription factor: SOX9 (SRY-box transcription factor 9)
Species: Homo sapiens
Database: ChEA3 tissue library, upper GI
Content: genes co-expressed with the factor in samples of this tissue

Co-expressed genes (300):
LGR5, PRKCSH, NDRG1, COL2A1, GBA3, IGFBP2, SPINK6, ROS1, VCX3A, AC012512.1, COL9A3, EZHIP, MAGEC1, WWP2, MAGEB1, ITLN2, MAGEB2, PCSK1, ECEL1, PRSS56, INHBB, MAGEC2, FTHL17, PAGE2B, H1-9P,
CST1, BPIFB4, SLAMF9, PRSS33, TMEM114, PROKR2, FOXR2, KRT75, BNIP3P17, RP11-555K2.2, CALR, MAGEA11, COL11A2, AC024937.6, HK2, COL10A1, PPP6R3, LHFPL1, VCX, RP11-163O19.8, KRT17P2, UGT3A2, AZGP1, IGFBP5, RP11-738O11.13,
PTP4A1, BCRP9, CTTN, KRT17P1, SFRP1, KRTAP19-1, TDRD5, PES1P1, HOMER2P1, MATN4, RP11-495P10.9, RUSF1, WDR6, AP000593.5, CPT1A, VCX3B, KRT17, CTC-295J13.3, PAGE2, CYP4F32P, TNP1, AC103563.3, NCBP2, ACTBP8, IRX6,
COL7A1, LSR, HNRNPA1P46, NOTUM, RP11-555K2.1, SRRM2, NXF2B, OTOF, SPINK13, GANAB, C1QTNF12, APH1A, COL22A1, OBSL1, AMTN, ENO1, GLP1R, APP, SNRNP70, TRIM51EP, PGK1, ERGIC1, RP11-22B23.2, LL0XNC01-240C2.1, LENG8,
ILF3, PDIA6, GPT2, B3GNT5, DNAJB11, PPFIA1, GNAS, GOLGA8A, AC005682.6, PPFIA4, NSUN5P1, STXBP2, KRT81, CLDN1, AC090954.5, SLC39A7, LAMB3, MAPK8IP3, RNF128, EEF1G, RP11-554D14.4, LYZ, WASH5P, QSOX1, COL9A2,
COXFA4L2, RP11-677M14.5, GBA2, MLLT10P1, FOXO1B, SCPEP1, RHOT2, RP11-359P18.1, ACVR1C, PTPRF, HMGCS2, TNFRSF18, PLCG1, EIF2B5, S100A1, TPCN2, GGT7, AC011290.5, CTNNB1, PBX2, GPAT4, CTD-2318O12.1, SEC61A1, EPHB4, IGFBP4,
RHBDL1, CCNL2, LLGL2, ATP4A, MGAT4B, ENTPD6, GAPDH, KIF12, AC234582.2, MTND4P20, BCAM, ALDOA, UNC5CL, TFRC, HMX3, TMEM63B, MUC5B, CTNND1, HR, YEATS2, TGOLN2, ATP8B1, XAB2, RP1-142F18.2, FOXP4,
CTSE, RASSF10, ATP4B, EPYC, SLC4A4, MUC20P1, TMEM123, ITPR3, TAS2R6P, TSPAN8, ITM2C, AC073063.10, PIK3R2, AGRN, VSIG2, UGT2A3, HTR1B, ACADVL, U82695.9, PFKL, RHOXF1, CH507-42P11.8, MMP15, RP11-599J14.2, DVL3,
HEPN1, GCN1, F11R, CTDSP1, RP11-514P8.6, RP11-141C7.3, ESPNP, ACO2, IGSF9, FLOT2, CA2, ACTL6A, MLLT6, NOMO1, U2AF2, EWSR1, ADGRA2, MOGAT2, TNPO2, SLC45A3, EEF2, MAPKAPK2, MYRF, DENND1C, ADCY6,
OR2H2, GJB1, RAP1GAP2, ANKRD9, PACSIN2, INTS1, MYH14, CHPF, DCAF8, CAPNS2, SND1, ATN1, TRIM50, PSME4, SLC25A5P1, AC234582.1, ACIN1, BX842568.2, NUCB1, KIFC2, CBLIF, MMP7, SLC44A2, ASNSP1, ELMO3,
FBXL21P, SREBF2, NCSTN, CCKAR, SRCAP, C20orf202, SEMA3B, ADGRG1, KIF13B, CPD, CFHR4, USH1C, RGL3, VEGFA, SEL1L3, MDFI, GATD3, HNRNPH1, EPS8L3, GCG, PRRC2A, FKBP9, TRAK1, CAPZA3, MUC6,
SRPRA, HSP90B1, FZD5, CHGA, EZR, PLOD3, MMP3, ABR, DCBLD1, SLC9A2, CDV3, TMEM63A, BAIAP2L1, CFTR, ROPN1, MRPL21, CLDN18, ANO1, CDC50A, FCN2, EPCAM, PRPF19, TESMIN, FOXI1, CD164
